Organism: Homo sapiens
Source: Enrichr library ARCHS4 TFs Coexp
Set type: genes whose expression correlates most with the named gene across public RNA-seq samples
Resource: http://amp.pharm.mssm.edu/archs4

Genes (299):
ABCA5, ABCA6, ABCC8, ABHD15, AC005480.1, AC110299.5, AC126544.4, ACACB, ACVR1C, AKAP13, AKNA, ANHX, ANKRD18CP, AP1G1, APELA, APOL6, ARFGEF1, ARHGAP1, ARID1B, ARID3B, ATM, ATXN7, BACH2, BCL11B, BEND4,
BMPR1AP1, BTG1, BTG2, C13orf42, CARD11, CARD8, CARMIL2, CCDC186, CCDC69, CCDC88C, CD37, CD5, CD6, CDC42SE2, CDYL, CEBPZ, CGGBP1, CLEC2D, CNMD, CNOT6L, CNTD1, COL10A1, CREBRF, CRIPTO, CRISPLD2,
CRTC3, CTB-133G6.1, CTB-47B8.1, CTB-88F18.3, CTD-2207O23.3, CTD-2323K18.2, CYFIP2, CYLD, CYP2D8P, CYP4V2, CYTH1, DCAF12L1, DCAF4L1, DEPP1, DNAJC3, DNMT3B, DNTT, DOCK11, DPPA4, DTX2P1, EEF1B2P4, EEF1DP5, EEIG1, EFCAB14, EID3,
EIF4E3, ELK3, ELK4, EML4, EPS15, EPYC, ERO1B, ETS1, FAM76A, FCMR, FKBP5, FLI1, FMR1, FNIP1, FOXN3, G6PC2, GAGE12B, GALNT7, GCG, GIMAP5, GIMAP8, GPBP1L1, GRAPL, GVINP1, GXYLT2,
HAPSTR1, HECA, HHLA1, HIVEP2, HNRNPA1P18, HSPBAP1, HYDIN2, IGKV1D-8, IKZF1, IKZF3, IL16, IL4R, INS, INS-IGF2, IPO8P1, ISL1, ITK, ITPKB, JADE1, JADE2, JAK1, JARID2, JMJD1C, KANSL1L, KCNA5,
KCNK16, KCNMB2, KDM7A, KIAA0040, KLF13, KLF2, L1TD1, LAPTM5, LDLRAP1, LEF1, LILRA2, LNPEP, LPP, LRRFIP1, MAP3K1, MBNL1, MBNL2, MBOAT4, MCOLN3, MIA2, MIER1, MOB1B, MRPL40P1, MTMR8, MTND2P8,
MTND4P6, MYLIP, N4BP2L2, NANOG, NKX2-2, NLRC3, NLRC5, OSBPL10, OTUD4, PAPSS2, PARM1, PCMTD1, PCSK2, PDCD4, PDE3B, PDZD2, PELI2, PFKFB2, PGRMC2, PHACTR2, PHC1, PHF3, PIK3CD, PIKFYVE, PLEKHA2,
PLEKHF2, POLK, POLR3G, PPM1A, PPM1B, PPP1R3B, PPP4R3A, PRKCH, PTCHD3, PTEN, PTPRC, QPCT, RAB33B, RAB3B, RABGAP1L, RASGRP2, RASSF3, RBL2, RBM46, RBPMS, RBPMS2, RCAN3, RCSD1, RESF1, RGPD5,
RGPD6, RIN2, RIPOR2, RLIMP1, RORA, RP1-6P5.2, RP11-12J10.3, RP11-152F13.10, RP11-211N8.6, RP11-221H10.2, RP11-259F16.3, RP11-312J18.3, RP11-366I13.3, RP11-477G18.1, RP11-481H12.1, RP11-564A8.8, RP11-57C19.2, RP11-885B4.2, RPL31P49, RPL35AP26, RPL3P9, RPL5P13, RPS10P27, RPS12, RPS12P28,
RPS6KA3, SAR1B, SCG5, SCGN, SEMA4D, SEPHS1, SESN1, SETX, SFRP4, SKIL, SLC16A12, SLC30A8, SLC7A8, SLMAP, SLX4IP, SMAD4, SMG1, SNRK, SNRPN, SRPX2, SSH2, STK4, SUSD6, SYNE3, TAB2,
TAF4B, TAF8, TAGAP, TCF7, TERF1, TGFBR2, TGFBR3, TIMP1, TLK1, TMC8, TMSB10P1, TNFRSF10A, TP53INP1, TPD52, TPT1, TRANK1, TRAPPC10, TRIM71, TRIP11, TRMT1L, TRPM7, TSPEAR, TSPYL1, TXNIP, UBE2J1,
UBL3, UCKL1, UCN3, UGP2, USO1, USP2, USP34, USP44, UTRN, VCPIP1, VPREB3, VPS13C, VRTN, WAC, WASHC4, WIPF1, YPEL2, YPEL5, ZBTB44, ZDHHC2, ZFP42, ZNF101, ZNF207, ZNF331

Gene list: FOXO1 human tf ARCHS4 coexpression
